xenophagy
Canis lupus familiaris, Gene Ontology annotations

The selective degradation of intracellular pathogen or some part of an intracellular pathogen (e.g. viral capsid) by macroautophagy.

Identifier: GO:0098792
Parent terms: is a macroautophagy; part of defense response to other organism
Aspect: biological process
Evidence codes: IBA biological aspect of ancestor; IEA electronic annotation

Genes annotated directly (2):
- CALCOCO2 (calcium binding and coiled-coil domain 2): involved in, IBA; IEA
- LGALS8 (galectin 8): involved in, IEA
